Alcohol dependence
Homo sapiens, Enrichr library Jensen DISEASES

Set type: genes associated with a disease
Resource: http://diseases.jensenlab.org/

Genes (103):
NPY POMC WASF1 ADH6 DRD4 OPRL1 MTIF2 NPS ADH5 MAOB ALDH1B1 COMT ALDH1A1 CHRNA4 SLC6A4 CPO NKAIN1 KCNJ6 HOMER2 CHRNA5 HTR1B SLC1A2 TF HTR2A CCAR1
CNIH3 GGT1 GABRA6 CHRNB4 PTP4A1 ADCY7 EP300 PNOC SLC6A3 TPH2 CYP2E1 GGT2P GABRB2 CLMP HTR3A GRIN2B SAXO4 DRD3 GABRB1 ADH4 GARS1 OPRM1 IPO11 ANKRD36 RASGRF2
AVP HTR1A MPDZ TAS2R16 WASF2 TESK2 TTC12 ADH1A GABRA2 ADH7 TACR1 MGAM LINC00880 BDNF LNX1 PDYN GRIN2A ALB ANKK1 GHRL TPH1 GABRA1 OPRD1 PHF3 CRHR1
ADH1B HTR2C PRL CRH GABRG3 DRD1 GRM5 GRIK3 MAOA GRM7 SERINC2 KCNJ9 ALDH2 ASIC5 MFSD11 TNFSF12 CHRNA3 CNR1 GRM8 OPRK1 HTR3B CREB1 GABRG2 HTR7 SLC46A1
GABRG1 RTN4 DRD2
